Gene set: Ependymoblastoma
Species: Homo sapiens
Database: Enrichr library DisGeNET
Set type: genes associated with a disease
Resource: https://www.disgenet.org

Genes (11):
- TP53 (tumor protein p53)
- HES1 (hes family bHLH transcription factor 1)
- SMARCB1 (SWI/SNF related BAF chromatin remodeling complex subunit B1)
- EWSR1 (EWS RNA binding protein 1)
- SMO (smoothened, frizzled class receptor)
- PMS2 (PMS1 homolog 2, mismatch repair system component)
- LIN28A (lin-28 RNA binding posttranscriptional regulator A)
- PTCH1 (patched 1)
- NOTCH2 (notch receptor 2)
- PON1 (paraoxonase 1)
- HEY1 (hes related family bHLH transcription factor with YRPW motif 1)
